microRNA set: TXNIP
Species: Homo sapiens
Database: miEAA, miRTarBase mature

microRNAs (226):
hsa-miR-2277-3p hsa-miR-20b-5p hsa-miR-642b-3p hsa-miR-301a-3p hsa-miR-454-3p hsa-miR-6857-3p hsa-miR-5580-5p hsa-miR-3194-3p hsa-miR-130a-5p hsa-miR-155-3p hsa-miR-4539 hsa-miR-4633-3p hsa-miR-3187-3p hsa-miR-548b-3p hsa-miR-2861 hsa-miR-1298-3p hsa-miR-6826-5p hsa-miR-93-5p hsa-miR-3189-3p hsa-miR-7974 hsa-miR-2116-3p hsa-miR-6745 hsa-miR-106a-5p hsa-miR-3689d hsa-miR-6839-3p
hsa-miR-6721-5p hsa-miR-3975 hsa-miR-4796-3p hsa-miR-323a-3p hsa-miR-3119 hsa-miR-512-3p hsa-miR-4476 hsa-miR-3616-5p hsa-miR-3940-5p hsa-miR-6838-5p hsa-miR-3175 hsa-miR-7843-5p hsa-miR-449a hsa-miR-148a-3p hsa-miR-31-3p hsa-miR-6500-5p hsa-miR-3681-3p hsa-miR-520h hsa-miR-211-5p hsa-miR-302b-3p hsa-miR-3670 hsa-miR-4687-3p hsa-miR-5193 hsa-miR-3609 hsa-miR-16-5p
hsa-miR-4435 hsa-miR-4326 hsa-miR-6809-5p hsa-miR-6734-5p hsa-miR-623 hsa-miR-373-3p hsa-miR-4436b-3p hsa-miR-6738-5p hsa-miR-216a-3p hsa-miR-4295 hsa-miR-302e hsa-miR-497-5p hsa-miR-3154 hsa-miR-6888-5p hsa-miR-4755-5p hsa-miR-18a-5p hsa-miR-499b-3p hsa-miR-519d-3p hsa-miR-6768-5p hsa-miR-4330 hsa-miR-4513 hsa-miR-130a-3p hsa-miR-3666 hsa-miR-561-3p hsa-miR-629-5p
hsa-miR-186-3p hsa-miR-183-5p hsa-miR-128-3p hsa-miR-204-5p hsa-miR-885-3p hsa-miR-4436a hsa-miR-520b-3p hsa-miR-520e-3p hsa-miR-23b-3p hsa-miR-3065-5p hsa-miR-302d-3p hsa-miR-4691-5p hsa-miR-148b-3p hsa-miR-134-5p hsa-miR-3179 hsa-miR-135b-5p hsa-miR-6515-5p hsa-miR-130b-3p hsa-miR-2054 hsa-miR-6878-5p hsa-miR-873-5p hsa-miR-5006-3p hsa-miR-23a-3p hsa-miR-34a-5p hsa-miR-548aa
hsa-miR-588 hsa-miR-618 hsa-miR-449b-5p hsa-miR-6735-5p hsa-miR-6499-3p hsa-miR-4443 hsa-miR-6851-5p hsa-miR-526b-3p hsa-miR-4717-3p hsa-miR-3118 hsa-miR-3064-5p hsa-miR-363-5p hsa-miR-4446-5p hsa-miR-8083 hsa-miR-224-5p hsa-miR-4800-5p hsa-miR-5002-5p hsa-miR-455-3p hsa-miR-5194 hsa-miR-4290 hsa-miR-4666a-5p hsa-miR-29b-1-5p hsa-miR-5691 hsa-miR-3202 hsa-miR-573
hsa-miR-335-5p hsa-miR-194-3p hsa-miR-548ah-5p hsa-miR-18a-3p hsa-miR-520g-3p hsa-miR-1236-5p hsa-miR-3136-5p hsa-miR-548t-3p hsa-miR-301b-3p hsa-miR-6732-5p hsa-miR-3184-5p hsa-miR-4682 hsa-miR-4632-5p hsa-miR-6854-5p hsa-miR-4700-3p hsa-miR-4439 hsa-miR-6771-3p hsa-miR-6880-5p hsa-miR-6876-5p hsa-miR-4735-3p hsa-miR-298 hsa-miR-372-3p hsa-miR-514a-3p hsa-miR-6792-3p hsa-miR-889-5p
hsa-miR-152-3p hsa-miR-1537-5p hsa-miR-3126-3p hsa-miR-17-5p hsa-miR-23c hsa-miR-6855-3p hsa-miR-4478 hsa-miR-519d-5p hsa-miR-27a-3p hsa-miR-6847-5p hsa-miR-212-5p hsa-miR-4701-5p hsa-miR-135a-5p hsa-miR-378a-3p hsa-miR-1202 hsa-miR-1180-5p hsa-miR-6868-5p hsa-miR-548au-3p hsa-miR-548s hsa-miR-6805-3p hsa-miR-6749-3p hsa-miR-4511 hsa-miR-195-5p hsa-miR-3158-3p hsa-miR-6761-5p
hsa-miR-4426 hsa-miR-101-5p hsa-miR-4507 hsa-miR-711 hsa-miR-20a-5p hsa-miR-4639-5p hsa-miR-16-1-3p hsa-miR-3929 hsa-miR-5196-3p hsa-miR-17-3p hsa-miR-4304 hsa-miR-548ap-3p hsa-miR-27b-3p hsa-miR-4708-3p hsa-miR-6845-5p hsa-miR-302c-3p hsa-miR-5586-3p hsa-miR-514b-3p hsa-miR-15b-5p hsa-miR-5688 hsa-miR-424-5p hsa-miR-495-3p hsa-miR-152-5p hsa-miR-6504-5p hsa-miR-660-3p
hsa-miR-499a-3p hsa-miR-34c-5p hsa-miR-4709-3p hsa-miR-18b-5p hsa-miR-4257 hsa-miR-6516-5p hsa-miR-6832-3p hsa-miR-7114-3p hsa-miR-423-5p hsa-miR-520a-3p hsa-miR-4662b hsa-miR-106b-5p hsa-miR-4693-3p hsa-miR-8060 hsa-miR-6879-5p hsa-miR-5000-3p hsa-miR-520c-3p hsa-miR-642a-3p hsa-miR-8071 hsa-miR-15a-5p hsa-miR-302a-3p hsa-miR-6762-5p hsa-miR-1914-3p hsa-miR-520d-3p hsa-miR-6874-5p
hsa-miR-4647
